negative regulation of cytoplasmic mRNA processing body assembly
Saccharomyces cerevisiae S288C, Gene Ontology annotations

Any process that decreases the rate, frequency, or extent of the aggregation, arrangement and bonding together of proteins and RNA molecules to form a cytoplasmic mRNA processing body.

Identifier: GO:0010607
Parent terms: is a regulation of cytoplasmic mRNA processing body assembly; is a negative regulation of organelle assembly
Regulates: negatively regulates P-body assembly
Aspect: biological process
Evidence codes: IDA direct assay; IEA electronic annotation; IGI genetic interaction; IMP mutant phenotype

Genes annotated directly (4):
- TPK1 (cAMP-dependent protein kinase catalytic subunit TPK1): involved in, IGI with TPK3, TPK2 PMID:21925385; IEA
- CDC39 (CCR4-NOT core subunit CDC39): involved in, IDA PMID:27692063; IMP PMID:27692063
- TPK2 (cAMP-dependent protein kinase catalytic subunit TPK2): involved in, IGI with TPK3, TPK1 PMID:21925385; IEA
- TPK3 (cAMP-dependent protein kinase catalytic subunit TPK3): involved in, IGI with TPK1, TPK2 PMID:21925385; IEA
